# synapse organization

Organism: Homo sapiens
Source: Harmonizome dataset GO Biological Process Annotations 2023
Set type: biological process
Association: gene-biological process associations from curated gene annotations
Measurement: association by literature curation

A process that is carried out at the cellular level which results in the assembly, arrangement of constituent parts, or disassembly of a synapse, the junction between a neuron and a target (neuron, muscle, or secretory cell). (Gene Ontology, GO_0050808)

Genes (132):
SLITRK6, ELFN1, PTPRF, CYFIP1, DOK7, DVL1, DRD1, DNER, CDH2, PDZRN3, SLC6A1, PPFIA3, LRRC4, DSCAM, DRD2, LRRC4C, SPOCK2, PCDHB2, PLXND1, NLGN4X, SDK2, RAB29, SNCB, POU4F1, PCDHB10,
ZDHHC2, LRFN5, GPM6A, ARHGAP39, DNM3, C1QC, APP, CTNND2, CDH1, PCDHB6, RYK, PCDHB16, CDK5, ADGRL3, C5AR1, DCTN1, SLC8A3, PCDHB14, SHANK2, KY, UNC13B, HMCN2, GPHN, PCDHB4, NRXN1,
NTNG1, C1QA, MUSK, AGRN, CACNB4, NLGN1, CBLN3, PPFIBP2, CAST, SDF4, CX3CR1, PCDHB9, ACHE, ANK3, SLITRK2, ADGRF1, ZC4H2, CHCHD10, PCDHB11, NLGN3, LRP4, CDC42, CACNB2, PPFIA4, CX3CL1,
MAPT, CHRNA1, NRCAM, UNC13C, CBLN1, PCDHB3, SLC8A2, PIN1, SLITRK1, L1CAM, LRRK2, GPC4, LRRC4B, PPFIA1, PTK7, SLITRK3, CACNB1, C1QB, CHRNA7, SNCG, SHANK3, UNC13A, PTPRD, APPL1, APBB2,
NLGN2, KIRREL3, NRXN2, DBNL, GRM5, PAK3, FLRT3, TNC, DKK1, PCDHB13, CNTN2, MYOT, SDK1, CBLN2, PPFIA2, PSEN1, PTPRS, FZD5, LRFN4, F2R, SEMA3E, BDNF, SNCA, FARP1, PCDHB5,
NEDD4, PTEN, RAB39B, WNT7B, CACNB3, REST, PPFIBP1

Link: http://amigo.geneontology.org/amigo/term/GO_0050808
